CI-936
Homo sapiens, Probes & Drugs

Targets (4):
- ADORA2B (adenosine A2b receptor): biochemical pActivity 7.6
- ADORA3 (adenosine A3 receptor): cellular pActivity 8.41
- ADORA1 (adenosine A1 receptor): biochemical pActivity 7.3; cellular pActivity 7.3
- ADORA2A (adenosine A2a receptor): biochemical pActivity 7.6
